prostaglandin receptor activity (GO:0004955)
Homo sapiens, miEAA, GO Annotations indirect mature

microRNAs (11):
hsa-miR-1-3p hsa-miR-130a-3p hsa-miR-130b-3p hsa-miR-138-5p hsa-miR-192-5p hsa-miR-20a-5p hsa-miR-20b-5p hsa-miR-215-5p hsa-miR-218-5p hsa-miR-27a-3p hsa-miR-27b-3p
